STAT5B (Homo sapiens): relations recorded in MSigDB transcription factor motif sets

STAT5B controls expression of A1BG; ABCC5; ADAM11; ADAMTS4; ADAMTS6; ADAMTS9; ADAMTSL3; ADORA1; AFF1; AGRP; AGT; AJUBA; AKT1; AMBN; AMPD1; ANK3; ANKRD39; AP1G2; AP2M1; AP2S1; APBA1; APBB1; ARF3; ARHGAP36; ARHGEF39.
STAT5B controls expression of ARID1A; ARIH1; ASCL3; ASPH; ASXL1; ATP11C; ATP5PD; ATP8A2; ATXN7L2; AUP1; AZI2; BACH2; BATF; BBS1; BCL6; BCL9; BCLAF1; BDNF; BEND4; BET1; BIRC2; BLZF1; BMP5; BRINP3; BTBD1.
STAT5B controls expression of BTK; C1QTNF1; C7; CBL; CBLIF; CCDC25; CCL2 [PMID 18089573]; CCL5; CCND2 [PMID 10072077, 11160217]; CD247; CD40LG; CDH1; CEBPG; CEP41; CERT1; CFAP65; CHN2; CISH [PMID 8665850, 11245630, 11867689, 14627821, 27423467]; CITED4; CLDN5; CLDN8; CLEC1B; CLU; CMTM2; CMTM6.
STAT5B controls expression of CNRIP1; COQ8B; CORT; CPNE1; CPSF7; CREM; CSF2; CSN1S1; CSN3; CXCL11; CXCR5; CYP26A1; DBNDD2; DDX17; DGKA; DGKZ; DIS3L; DISP2; DLL4; DLX4; DOCK4; DRC7; DTX2; DUSP4; DYNC2LI1.
STAT5B controls expression of ECEL1; EDEM2; EGFL6; EIF4E; ELL; ELMO1; ENPP2; ERG; ETV5; EXPH5; EXTL2; F9; FAP; FBXL9P; FGA; FLT1; FLT3LG; FN1; FOS [PMID 9680354]; FOXA3; FRMD6; FST; FUT8; FXYD1; GCOM1.
STAT5B controls expression of GEN1; GFAP; GK; GLRA2; GMPPB; GPATCH4; GPR153; GPR21; GRB10; GSK3A; GZMB; HACE1; HAMP; HCN4; HHATL; HJV; HNRNPR; HOMER2; HOXA11; HOXA2; HOXA3; HOXC5; HSD3B7; HSF4; HTRA2.
STAT5B controls expression of IAPP; ICAM1; IFT43; IFT80; IGFALS; IL18BP; IL22; ING2; INPP5F; IPO11; IRF1; IRF2; IRF2BP1; IRF4; IRF8 [PMID 18342552]; IRF9; ITPKC; IWS1; JADE2; KBTBD8; KCNJ8; KCNN3; KCNQ1DN; KCTD4; KLF4.
STAT5B controls expression of KLF9; KRTCAP2; KTN1; LAMA1; LAMA2; LAPTM4B; LCP2; LEP; LIF; LIN28A; LIN54; LINC00314; LINC00652; LINC02915; LIX1; LSAMP; LTA [PMID 9541574]; MAFF; MAP2K3; MAP4K4; MAPK10; MARCHF10; MASP2; MECP2; MED24.
STAT5B controls expression of MGAT4C; MIA2; MIR17HG; MIR22HG; MRPL24; MSX1; MTTP; MXD1; MYL1; MYO18A; NANS; NCALD; NDST1; NDUFS2; NEK6; NFATC4; NFIL3; NFKBIA; NKG7; NME7; NOA1; NOB1; NOL4L; NRP1; NRXN3.
STAT5B controls expression of NT5C2; NTF4; NUDCD1; OGG1; OIT3; OLFML3; OPRPN; OSM [PMID 8605875, 8665850, 10556323]; PALLD; PALS2; PAN2; PCDH1; PCOLCE; PCSK2; PDLIM1; PHC1; PHOX2B; PI4K2A; PI4KB; PIK3R1; PLA2G3; PLAGL1; PLEC; PLSCR1; PMCH.
STAT5B controls expression of POLDIP3; POLK; POLR2B; POLR2M; POU4F1; PPARD; PPARGC1B; PPBP; PPP1R9B; PPP2R3A; PRDM1; PRG4; PRKAR2B; PROK1; PROS1; PROX1; PRR5L; PSD; PSMD3; PTCHD4; PTPRO; PVALB; RAB11B; RAB3B; RAP2A.
STAT5B controls expression of RARA; RBFOX1; RBFOX2; RESF1; RGS3; RLIM; RRAS; S100A3; SARM1; SBF2; SCRG1; SDC1; SDHAF2; SEC24C; SEMA6D; SEPTIN9; SERPING1; SERTAD3; SETD2; SIGIRR; SLAMF1; SLC1A5; SLC26A9; SLC30A7; SLC38A5.
STAT5B controls expression of SLCO1B1; SMC4; SMC6; SMPD1; SMPD3; SNCB; SOCS2 [PMID 27423467]; SOD1; SPMIP6; SRPX; SRPX2; SSBP4; STC1; STEAP4; SYMPK; SYNPO; SYT12; TAB2; TAL1; TCEA2; TEAD1; TEAD4; TET2; THPO; TLR7.
STAT5B controls expression of TLX2; TLX3; TMEM100; TMEM208; TMEM60; TMEM74B; TMLHE; TMOD3; TMUB2; TNFRSF9; TNIP2; TNS2; TRIM15; TRIM25; TRIM46; TRIM55; TRPM7; TSHZ2; TSKU; TSPAN31; TSPAN6; TUT1; TWIST1; UBR1; UGCG.
STAT5B controls expression of USP25; VAX1; VGF; VIP; VTN; WDR81; WIPF1; WNT10A; XRCC1; ZEB2; ZNF112; ZNF180; ZNF233; ZNF235; ZNF423; ZNF546; ZNF582; ZYX.
STAT5B has its expression controlled by ATP12A; BACH2; CRX; CUX1; ELF2; ETS1; ETS2; FOXA1; FOXO4; HAND1; HNF1A; JUN; LEF1; NF1; PBX1; PITX2; REPIN1; RFX1; SP1; SRF; VSX1; ZBTB14.